Organism: Homo sapiens
Source: ChEA3 tissue library, liver
Content: genes co-expressed with the factor in samples of this tissue

Co-expressed genes (300):
H3-3A, DEDD, QPCT, MOB4, DYNLL1, FSTL4, RAB11A, LAMTOR1, NUTF2, TRAPPC1, SNRPN, USP39, IFI27L2, SPACA9, BRK1, TNNI2, CIDECP1, BBLN, UBE2F, VDAC3, DSTNP2, SH3BGRL3, DYNLRB1, MATN3, GTF3C6,
PYCR2, ADIPOR1, ZNF114P1, RHOA, STAR, RABIF, TUBA4A, PRUNE1, ARPC1B, BEX3, CST4, FTH1P7, RSPH9, ZCCHC17, TMEM17, UQCRH, JSRP1, ARPC5, RP11-374I15.1, ARF1, CARD19, UBXN11, TIMM22, RAB4A, KRTAP6-1,
UXS1, GXYLT1P1, DIMT1, ARPC4, SKP1, FNTB, UBL4A, TSC22D1, MYCBP, SUMO3, GABARAPL2, TIMM8BP1, DPCD, TMEM50A, GGPS1, SPRR2B, STMP1, GLA, SCFD2, ZNF185, TAX1BP3, PBXIP1, GNAZ, TRAPPC2, CYP4F29P,
HSDL1, KIF2A, FTH1P20, GP1BB, MIF4GD, SVIP, BABAM2, NDRG3, ARMCX6, SYT8, SCNM1, FTH1P8, SLA2, PIP4P2, COMMD7, SEPTIN5, SKAP2, TPM3, PRMT2, AGBL5, FRMD3, CSTPP1, FTH1P16, OST4, ATP6V0E1,
CYP11B1, PTGES3L, CTSA, AKIP1, OAZ1, GET1, ARHGAP18, TMEM91, PRTFDC1, TMC1, ATL1, ILK, CHMP3, GPD1L, YWHAH, ARL6IP5, ARL2, CETN2, RSPH14, TBC1D7, RBX1, FKBP1C, MPL, ZNF271P, THAP11,
BANK1, BORCS6, TAGLN2, M1AP, ATP6V1E1, ARL6IP6, NRGN, SH3BGRL, CLK3P2, RTN2, RP11-550F7.1, F13A1, POC1B, BECN1, CEP41, MEA1, LIMS1, CAPZB, MFF, GRK4, UIMC1, PRR29, UBE2E3, GNGT1, RPA1,
LY6G5C, BEND2, FTH1P23, NDUFAF3, XPNPEP1, SWI5, DNAH12, GPR55, UBAC2, NIPSNAP3B, EFHC2, ATP5F1E, GP6, CAMTA1, PTGES3L-AARSD1, YIF1B, INKA1, RYR2, PF4, PPBPP2, KIFAP3, LPAR5, LGALS12, SERPINI1, TMEM219,
ELOVL7, CMTM5, ARMC3, FAM81B, MPIG6B, LY6G6F, HSBP1, PDCD10, LGALSL, DDX11L9, RPL23AP37, SFT2D1, RGS10, ACCSL, SERF2, YWHAZP2, RP11-628J14.1, PCIF1, RP11-1180F24.1, AP000705.8, TLR5, TREML1, CCT6A2P, TMEM40, LOXL3,
TNNC2, GP9, RP3-370M22.8, DNM3, OR6C69P, OR2L13, HACD4, CFAP161, SMIM5, CATSPER1, ALOX12, CAVIN2, AQP10, TPT1P4, GRAP2, C2orf66, POLR2G, RBM34, PF4V1, RIMKLA, RSU1, ITGA2B, RRM2P3, PTGS1, SLC4A1AP,
CTD-3214H19.16, BSCL2, GLYATL1P2, CETN4P, MYL6, SNN, SELP, SCGB1C2, YWHAZ, DLGAP1, MAP3K7CL, NT5M, CCDC175, FKBP1A, RGS6, DDX11L1, SPX, HYAL3, NKIRAS2, GNG11, NAP1L1, PRIMPOL, KLHDC8B, RIT1, RPL23AP82,
PTCRA, ENKUR, PPBP, DDX11L16, ACOT7, VEPH1, FLJ42102, H2AC6, ITM2A, FBXW9, TMSB15A, AC007906.1, DDX11L10, EMC3, STX7, FTH1P4, E2F6P4, MYZAP, SUMO2, VPS72, DRC7, RP11-366M4.1, DAPP1, LMOD3, C2orf68,
CPNE4, NT5C3AP1, PLAAT1, AP1S2, SUSD1, HNRNPA1P40, PARVB, NT5C3A, PRKAR2B, CPNE5, LANCL3, SCLT1, SCGB1C1, TRH, PCP2, CCL5, RP11-142C4.5, TRBV7-4, PDE6H, SLC6A4, TATDN3, MMD, PACC1, RSPH1, SNAP23

Transcription factor: SMYD3 (SET and MYND domain containing 3)
